Organism: Homo sapiens
Source: Harmonizome dataset TISSUES Text-mining Tissue Protein Expression Evidence Scores
Set type: tissue
Association: protein-tissue associations from automated text-mining of biomedical literature
Measurement: association by text-mining

Genes (302):
VSX2, RCVRN, TH, RHO, CHAT, OPN4, PVALB, CALB1, CALB2, VSX1, PAX6, CERKL, TRPM1, ZNF513, ISLR2, RLBP1, CRX, GAD2, ISL1, DNTT, ARR3, PCNA, NR2E3, MNX1, GJD2,
PNMT, RAX, POU4F1, BDNF, SST, SLC6A1, NUMBL, CNTF, LRIT3, TAC1, CRY2, GATAD1, NRL, GRM6, RAB11FIP4, FABP12, NPY, CTBP2, CASP3, GNAT1, PROX1, OPN5, NGB, GLUL, CCNDBP1,
RIT2, ISLR, GRM4, MYO3B, FGF2, RBP3, CDH11, FOS, FIZ1, PNMA2, TAP1, NEUROD4, NYX, TULP3, GPR179, RAX2, PRDM8, IMPG2, RASGEF1B, RABGAP1, AQP4, ASMT, PRKRA, GFAP, CDH8,
CAMK4, CDH7, CDH4, GAD1, NADSYN1, ACAD9, POU4F2, OPN1SW, CDH20, GRIA4, GRIA1, CDH19, ARL6, CNTFR, OPN1LW, OPN1MW2, HNRNPR, JUN, CABP5, KCNJ10, HJV, OPN1MW, RPE65, PADI2, CRY1,
NMNAT3, STX1A, SCN8A, BEST1, FGF1, PCDH18, CASP2, SLC30A7, RRH, SIX3, BARHL2, VEGFA, CLRN1, NETO1, C11orf40, CRYBA1, TSPO, BSN, SYP, FGFR1, ATOH7, NTF4, BHLHE22, PRPF31, BHLHE23,
PDE6A, NEUROD1, PTBP3, SLC6A17, AANAT, DECR1, DNAAF10, OLFM1, CDH6, LIN7C, EDA, CHRNA4, CNMD, MYO3A, KIF14, RAI14, GLB1, FLT1, RBPMS, ACHE, SLC17A7, NTF3, NTS, RGR, GRIK1,
OLIG2, ROBO2, GDF5, GPHN, CSAD, P2RX7, CPT1C, SIGMAR1, TULP1, TFAP2A, PDE6C, NES, P2RX1, RBFOX3, ST3GAL2, PRKG1, NMNAT2, SLC30A10, PCDH17, ISL2, KCNH5, GUCY2C, NPR1, PCDH7, ABAT,
ELAVL3, PCDH9, LHX2, ARTN, GFRA2, TRPC1, AIPL1, CA2, OTX2, MAP2, VIP, NPS, PER1, TFR2, SDF4, STAT3, CLN8, SLC17A8, BSX, TRPV2, CAST, CDK5, KDR, SACS, GRM7,
THY1, PDC, SYNPR, RPGRIP1, BBS4, PRPH2, TXN, OPA1, PCDH1, LHX3, MAPK13, GRIN2D, GJB5, CABP1, EDN2, NGF, SOD2, PLCH2, GRIN2A, PCLO, NMNAT1, CARD17P, SLC17A6, ASCL1, CYP46A1,
TRPC4, GRM2, TXNIP, KCNJ12, DBH, CDH2, TBX5, SAG, OCLN, IRX6, ADAM23, MFRP, EDN1, LIN7A, IGFBP6, CREB1, PDE1B, RS1, PCDH10, SRPX2, SCNN1A, AQP6, CACNA1F, PDE1C, SERPINF1,
RIPK3, RD3, SYN1, TRNAU1AP, ADCYAP1, KLF15, BAX, RELN, SLC24A1, RND1, NOS3, CYP1B1, GCG, IL27, PENK, PDE6B, LHX9, LGR4, PLIN2, CERK, CNGA3, NRTN, OGA, ROBO3, MAPK8,
KDM6B, SCRT1, TSPAN7, AKT1, FGFR4, SYT2, CCND1, P2RX2, PTBP2, GJA8, ATF6, AACS, CNTN2, GJC1, SLC30A8, FUT4, FABP9, ADAM22, CCN1, TXN2, GRM1, EFEMP1, SCN3A, SEMA3C, PPT1,
CSRP3, LHX1

Set: inner nuclear layer
The layer of the retina composed of the cell bodies of bipolar cells, horizontal cells, and some of the cell bodies of amacrine cells. (BRENDA Tissue and Enzyme Source Ontology, BTO_0003176)
